Organism: Homo sapiens
Source: Gene Ontology annotations
Aspect: molecular function
Evidence codes: IBA biological aspect of ancestor; IDA direct assay; IEA electronic annotation; NAS non-traceable author statement; TAS traceable author statement

Genes annotated directly (51):
- GFUS (GDP-L-fucose synthase): enables, TAS PMID:8910301
- ETFB: enables, IDA PMID:25416781; TAS PMID:7912128; IEA; IBA
- ASPH (aspartate beta-hydroxylase): enables, TAS PMID:7821814
- ADH5 (alcohol dehydrogenase 5 (class III), chi polypeptide): enables, TAS PMID:8460164
- DEGS1 (delta 4-desaturase, sphingolipid 1): enables, TAS PMID:9188692
- NQO2 (N-ribosyldihydronicotinamide:quinone dehydrogenase 2): enables, IDA PMID:10945627; IDA PMID:18254726
- GSR (glutathione-disulfide reductase): enables, TAS PMID:947404
- AKR7A2 (aldo-keto reductase family 7 member A2): enables, TAS PMID:9576847; IEA
- NDUFS3 (NADH:ubiquinone oxidoreductase core subunit S3): enables, NAS PMID:9647766
- SDHD (succinate dehydrogenase complex subunit D): enables, TAS PMID:9533030
- GPX2 (glutathione peroxidase 2): enables, TAS PMID:8428933
- IDH3B (isocitrate dehydrogenase (NAD(+)) 3 non-catalytic subunit beta): enables, TAS PMID:10601238
- IDO1 (indoleamine 2,3-dioxygenase 1): enables, TAS PMID:2109605
- DHRS3 (dehydrogenase/reductase 3): enables, TAS PMID:9705317
- COX5A (cytochrome c oxidase subunit 5A): enables, TAS PMID:2853101
- FDX2 (ferredoxin 2): enables, IDA PMID:28001042; IDA PMID:38425362; IDA (part of ubiquinone biosynthetic process) PMID:38425362; IDA (has input ISCU) PMID:38627381; 2 more
- NCF1 (neutrophil cytosolic factor 1): enables, TAS PMID:2848318
- AKR1B1 (aldo-keto reductase family 1 member B): enables, TAS PMID:2112546
- HSD17B6 (hydroxysteroid 17-beta dehydrogenase 6): enables, TAS PMID:9188497
- HAAO (3-hydroxyanthranilate 3,4-dioxygenase): enables, NAS PMID:7514594
- SRD5A1 (steroid 5 alpha-reductase 1): enables, TAS PMID:1686016
- ETFDH: enables, IDA PMID:12049629; IDA PMID:8306995
- NOX4 (NADPH oxidase 4): enables, TAS PMID:10869423
- NDUFS2 (NADH:ubiquinone oxidoreductase core subunit S2): enables, NAS PMID:9647766
- QDPR (quinoid dihydropteridine reductase): enables, TAS PMID:3033643
- P4HA2 (prolyl 4-hydroxylase subunit alpha 2): enables, TAS PMID:9211872
- CYP1A2 (cytochrome P450 family 1 subfamily A member 2): enables, TAS PMID:2813353
- PHGDH (phosphoglycerate dehydrogenase): enables, TAS PMID:8758134
- CYCS (cytochrome c, somatic): enables, IEA; IBA
- CYP19A1 (cytochrome P450 family 19 subfamily A member 1): enables, TAS PMID:2848247
- GLRX2 (glutaredoxin 2): enables, NAS PMID:11297543
- DMGDH (dimethylglycine dehydrogenase): enables, NAS PMID:10767172
- UQCR11 (ubiquinol-cytochrome c reductase, complex III subunit XI): enables, TAS PMID:9161705
- GLDC (glycine decarboxylase): enables, TAS PMID:2268343
- ETFA: enables, IDA PMID:10423253; IDA PMID:25416781; IDA PMID:9334218; IEA; 1 more
- NDUFS1 (NADH:ubiquinone oxidoreductase core subunit S1): enables, NAS PMID:1935949; IEA
- RDH16 (retinol dehydrogenase 16): enables, TAS PMID:9677409
- AKR1C4 (aldo-keto reductase family 1 member C4): enables, TAS PMID:8172617
- AOC2 (amine oxidase copper containing 2): enables, TAS PMID:9119395
- MAOB (monoamine oxidase B): enables, TAS PMID:8602220
- FDX1 (ferredoxin 1): enables, TAS PMID:1863359; IDA PMID:21636783; IBA; IEA
- NDUFV2 (NADH:ubiquinone oxidoreductase core subunit V2): enables, NAS PMID:7488192
- NCF2 (neutrophil cytosolic factor 2): enables, TAS PMID:1692159
- ME1 (malic enzyme 1): enables, TAS PMID:7622060
- CYBA (cytochrome b-245 alpha chain): enables, IDA PMID:12042318; TAS PMID:2243141
- NDUFS6 (NADH:ubiquinone oxidoreductase subunit S6): enables, NAS PMID:9647766
- ME2 (malic enzyme 2): enables, TAS PMID:1993674
- AKR7A3 (aldo-keto reductase family 7 member A3): enables, TAS PMID:10383892; IEA
- STEAP4 (STEAP4 metalloreductase): enables, IDA PMID:30337524
- CYBB (cytochrome b-245 beta chain): contributes to, IDA PMID:12042318
- NDOR1 (NADPH dependent diflavin oxidoreductase 1): enables, IDA PMID:12631275; IDA PMID:28648056

Genes annotated directly: enables, IEA (8):
- MT-CO3 (mitochondrially encoded cytochrome c oxidase III)
- POR (cytochrome p450 oxidoreductase)
- AKR7L (aldo-keto reductase family 7 like (gene/pseudogene))
- SDHC (succinate dehydrogenase complex subunit C)
- SDHB (succinate dehydrogenase complex iron sulfur subunit B)
- MT-CYB (mitochondrially encoded cytochrome b)
- CYC1 (cytochrome c1)
- CIAPIN1 (cytokine induced apoptosis inhibitor 1)

Complexes and other annotated entities (3):
- Anamorsin-NDOR1 complex: enables, NAS PMID:27519415
- Mitochondrial electron transfer flavoprotein complex: enables, IDA PMID:25416781
- Mitochondrial respiratory chain complex III: enables, NAS PMID:28844695

Further genes annotated to more specific terms (52):
AIFM2 COX4I1 COX5B COX6B1 COX7A1 COX7A2L COX7B COX8A COXFA4 MT-CO1 MT-CO2 MT-ND1 MT-ND2 MT-ND3 MT-ND4 MT-ND4L MT-ND5 MT-ND6 NDUFA1 NDUFA10 NDUFA12 NDUFA2 NDUFA3 NDUFA5 NDUFA6
NDUFA7 NDUFA8 NDUFA9 NDUFB1 NDUFB10 NDUFB2 NDUFB3 NDUFB4 NDUFB5 NDUFB6 NDUFB7 NDUFB8 NDUFB9 NDUFC1 NDUFC2 NDUFS4 NDUFS5 NDUFS7 NDUFS8 NDUFV1 NDUFV3 SURF1 UQCR10 UQCRC1 UQCRFS1
UQCRFS1P1 UQCRH

GO term: electron transfer activity
A molecular function representing the directed movement of electrons from one molecular entity to another, typically mediated by electron carriers or acceptors, resulting in the transfer of energy and/or the reduction-oxidation (redox) transformation of chemical species. This activity is fundamental to various biological processes, including cellular respiration and photosynthesis, as well as numerous enzymatic reactions involved in metabolic pathways.
Identifier: GO:0009055
Parent terms: is a molecular_function
Child terms with annotated genes: cytochrome-c oxidase activity (12); electron-transferring-flavoprotein dehydrogenase activity (2); quinol-cytochrome-c reductase activity (7); NADH dehydrogenase (ubiquinone) activity (41)
